Set: Zellweger Spectrum
Species: Homo sapiens
Database: Harmonizome dataset DisGeNET Gene-Disease Associations
Link: https://www.disgenet.org/browser/0/1/0/C3658299
Set type: disease
Association: gene-disease associations curated from genetic association studies
Measurement: genetic association by data aggregation from genome-wide association and other genetic association studies

Genes (21):
PEX12, PEX5, HSD17B4, PEX5L, LITAF, PEX7, PEX26, PEX14, PEX1, ABCD3, PEX3, PHEX, ACAA1, PEX6, PEX13, PEX2, PEX10, PEX19, GPT, TYSND1, PEX16
